Organism: Homo sapiens
Source: Alliance of Genome Resources disease annotations
Evidence codes: IAGP association of genotype and phenotype

Associated genes (1):
- AGK (acylglycerol kinase): implicated, IAGP

Disease: cataract 38
A cataract that has material basis in homozygous mutation in the AGK gene on chromosome 7q34.
Identifier: DOID:0110245
Synonyms: AGK-related disorder; AGK-related disorders; CATARACT, AUTOSOMAL RECESSIVE CONGENITAL 5; CATC5; CTRCT38
Parent terms: is a autosomal recessive disease; is a cataract
